# secondary heart field specification (GO:0003139)

Organism: Rattus norvegicus
Source: miEAA, GO Annotations indirect mature

microRNAs (1):
rno-miR-31a-5p
